Organism: Homo sapiens
Source: Harmonizome
Sets of proteins targeted by drugs by data aggregation

PGR, NPSR1, AR (CHLORMADINONE ACETATE; A corticosteroid hormone that has formula C23H29ClO4. (Chemical Entities of Biological Interest Ontology, CHEBI_31394))
BTK (MSC-2364447)
AR (BUNAMIDINE HYDROCHLORIDE)
JUN ((-)-CAMPHOR)
FDPS, SIRT1, IL1B, EHMT2 (RISEDRONIC ACID; A pyridine that has formula C7H11NO7P2. (Chemical Entities of Biological Interest Ontology, CHEBI_8869))
THPO, BRCA1, NFKB1, SMN2, SMN1, GMNN (PHENAMIL METHANESULFONATE)
P4HB, ALPI, ALPG, ALPL (DIHYDRODAPHNODORIN B)
MRPL36, RPSA, APEX1, AR (MINOCYCLINE HYDROCHLORIDE)
CD274 (INCB-086550)
PTGER4 (BGC-20-1531)
ALOX12, ALOX15B, ALOX15 (METAMIZOLE SODIUM)
BRD3, BRD2, BRD4 (GW841819X)
PPARD, AR (CLOFLUCARBAN)
CYP1A2 (CHEMBL:CHEMBL1162521)
MET, BRAF, TP53 (PF-04217903)
HSD17B10, CYP3A4 (CHEMBL:CHEMBL74913)
IDH1, NFE2L2, AR (CARBOQUONE)
MEN1, KMT2A, USP1, ESR1, AR (CETRIMONIUM BROMIDE)
FDXR (CELIPROLOL HYDROCHLORIDE)
TAS2R20, TAS2R39, TAS2R14, ALDH1A1 (VANILLIN; A member of the class of benzaldehydes carrying methoxy and hydroxy substituents at positions 3 and 4 respectively. (Chemical Entities of Biological Interest Ontology, CHEBI_18346))
C5 (ZILUCOPLAN SODIUM)
CASP3 (AC-DEVD-CHO)
AR (FLUROCHLORIDONE)
GRIA4, GRIA3, GRIA1, GRIA2 (IDRA-21)
NTF3 (VANILLOID)
HTT, FEN1, USP1, POLI, SMAD3, POLK (DITHIAZANINE)
BLM, HTT, RECQL, MAPT (HELIOMYCIN)
FBXW7, CHEK1, CHEK2, YES1, TP53 (AZD7762)
CDKN1A, DNMT1 (FARNESYL TRANSFERASE INHIBITOR)
DRD2, DRD1, AR (ACETOPHENAZINE)

Collection: DGIdb Drug Targets 2026
